# Disorders involving the immune mechanism

Organism: Homo sapiens
Source: Enrichr library PheWeb 2019
Set type: genes mapped to variants associated with a trait
Resource: http://pheweb.sph.umich.edu/

Genes (19):
- ARID1B (AT-rich interaction domain 1B)
- BAMBI (BMP and activin membrane bound inhibitor)
- BCAT1 (branched chain amino acid transaminase 1)
- C14orf132 (chromosome 14 open reading frame 132)
- CCNY (cyclin Y)
- COBLL1 (cordon-bleu WH2 repeat protein like 1)
- CPEB1 (cytoplasmic polyadenylation element binding protein 1)
- CPNE1 (copine 1)
- DDX18 (DEAD-box helicase 18)
- GNAI1 (G protein subunit alpha i1)
- IL1RAPL1 (interleukin 1 receptor accessory protein like 1)
- LPAR3 (lysophosphatidic acid receptor 3)
- METTL4 (methyltransferase 4, N6-adenosine)
- MTNR1B (melatonin receptor 1B)
- NUP210 (nucleoporin 210)
- PDLIM3 (PDZ and LIM domain 3)
- RP1-309K20.6
- TCL1A (TCL1 family AKT coactivator A)
- UNC5C (unc-5 netrin receptor C)
